Set: Plagiocephaly
Species: Homo sapiens
Database: Enrichr library Rare Diseases GeneRIF Gene Lists
Set type: genes associated with a disease
Resource: https://www.ncbi.nlm.nih.gov/gene/about-generif

Genes (10):
SMAD6, FGFR2, NALCN, UNC80, NSDHL, FGFR1, IQSEC2, FGFR3, NEUROG1, BMP2
